HT-1080
Homo sapiens, Harmonizome dataset Klijn et al., Nat. Biotechnol., 2015 Cell Line Gene Expression Profiles

Set type: cell line
Association: gene-cell line associations by differential expression of gene across cell lines
Measurement: gene expression by RNA-seq

High expression (367):
JPH4, TNFRSF10B, SEMA7A, GAS2L1, DHRS2, CATSPER1, DRP2, ANPEP, GFPT2, MYH16, ITPRIP, NOTCH2, TMEM158, DOK1, NAV1, KIAA1549L, XKR8, STEAP3, NRP1, MYLK-AS1, PTPN14, MYLK, SLC20A1, PGBD3, PLXNA1,
PAPPA, PGF, CDK20, FUT8-AS1, ADAM19, TIMMDC1, BTBD19, EIF4G1, AP2S1, LYPD1, BAX, MTMR11, MMP14, ITGA5, TMEM115, SPRED3, FUZ, GPR39, SMG6, FLJ42351, MICAL2, ITGA2, LTBP3, SMAD5-AS1, TGFB1,
NXT2, GLIPR1, RAB31, TMEM44, UBL7, ELFN2, TGFB1I1, NPR2, NCDN, SPOCD1, SYNJ2, FKRP, KLF2, C10orf55, PLAU, DNMBP-AS1, AP2M1, AKT1S1, TUBGCP2, SLC39A10, LOC100130331, ANTXR2, SMIM29, LOC399491, EHBP1L1,
LETM2, PTPN23, CDK17, COG8, MAP4K4, PXN-AS1, PIK3R4, FCRLB, WDR18, PSMD2, TBX10, NCLN, NCEH1, IGF2BP2, VEGFA, WDR5B, PTPRJ, FUT8, WNK4, USP19, HBEGF, GGN, SLC26A4, LOXL2, TWF2,
SEC61A1, E2F7, XYLT2, ERCC6, ASCC3, UCN, SMAD3, NKX3-1, KRR1, MARVELD1, LOC100286925, RNF215, MYH3, GALE, PRECSIT, FARSA, EML3, PLAUR, ENG, KCNK7, FAM131A, TGFBR2, CFL1, ADAMTS6, DDB2,
GALNT4, ITGA10, FHOD3, TEX14, CALR, B3GLCT, LOC439994, PARP3, LOC100507156, GNAI2, POC1B-GALNT4, EPHB2, ECE1, METTL27, HEG1, FBXL19, URB1, ZBTB38, LOXL3, ENPP1, CTU1, SPAG8, DNMBP, VEPH1, P3H4,
RPS27L, FAM171A1, IL11, GOLIM4, LYG2, MBD1, MFSD1, DRD4, PGM2, PLAT, MAP1S, CEP164, NFE2L1, GTF2H2, FBXL9P, GTF2H2C_2, ZNF580, DYNLT4, SNORD83A, PPARD, PHF23, DOCK4, CSKMT, WDR1, P3H3,
LTBP1, SPOCK1, NOS3, LOC642236, BABAM1, ARMC5, TNS2, SMOX, AMIGO2, SLC25A37, M6PR, SH3BGRL3, RAB7A, FHOD1, PXN, ANTXR1, RASA1, CCDC71, ASB1, ISY1-RAB43, ELOF1, CXXC1, DIP2B, NCOR2, NCBP2AS2,
FMNL3, ISY1, PORCN, FGFRL1, JOSD2, POLH, ABTB1, SUSD5, GPX1, FTSJ3, NMT2, XPC, TMEM185B, NEDD4L, SERPINE1, PHLDA1, TOR4A, UBASH3B, BCAR3, ARRDC1-AS1, SMTN, FDXR, EIF2B2, PDE2A, ABL1,
NF2, CCDC85B, LOC100129046, LHB, UTP3, COL4A2, SUN2, EMC1, PPM1F, MELTF, ITGB5, POFUT4, HTR7P1, SCARF2, PLK1, POTEKP, LAMB3, PRKAG1, PLEKHG5, PTGFRN, H6PD, LRFN4, FURIN, EPN1, PDLIM7,
MCFD2, CFAP58, LOC283788, BAG3, WDR46, POLR2H, AXL, RAC2, SLC35E4, TUT1, DGKA, SKI, PRPF40B, FMNL1, EIF2B1, TTC31, GABBR1, ZMAT3, MAPKAP1, NECTIN3, LYPLA2, EXOC3-AS1, AGAP2-AS1, TOR1AIP2, RTN4RL2,
FAM167A, SPHK1, STX1A, CHMP7, ASIC1, SPACA6, PFN1, ELK3, RPAP1, ZNF812P, SYDE1, AFG2A, NOL6, DPM2, LAT, LRRC17, POTEF, MON1A, ZNF598, CCN2, POTEI, PPFIBP1, NLRP1, SPHK2, UBALD1,
IFFO2, TLN1, SOCS5, SMAD5, CCDC157, MAP7D1, TRPV2, CRIM1, GLI4, RAP2B, TMC7, MSN, UGGT1, ZBTB45, TUBA1C, NPC1, ARHGAP31, RUVBL2, SRPRA, SLC9A1, CD68, EIF5A, LTBP2, CAMTA2, SIPA1L3,
LOC257396, LRP10, FAM131B, GDPD5, TUBB6, GAS6, MIR4754, FBXO45, FREY1, MCAM, SIPA1L1, CAPN15, RUVBL1, ERLIN1, UACA, ITGA3, ALKBH8, SCAF1, ASTE1, TICAM1, SNORA63, ZNF175, THSD1, TOR1A, EIF3CL,
EXOC1, PLK3, ADM5, SNORD83B, CUL7, ZNF284, APBB2, TRAF7, WWTR1, MYL6B, POTEJ, GPR68, CNIH3, SNORA6, SLC39A14, CSGALNACT1, TRIM32

Low expression (455):
H2AC17, CRELD1, MTX1, STARD7, ZNF442, PRX, EMILIN3, ZNF443, ZNF44, ARHGEF19, ZNF709, LOC728613, NRXN2, SDHAP3, GPAT2, NKPD1, L3MBTL1, ZNF253, MSANTD4, LMF1, ZNF571, GAS2L3, ZNF808, ZNF799, FUT2BP,
ZNF571-AS1, ZNF816, ZNF888, CLTRN, TMEM144, IQSEC1, MYD88, FAHD2CP, ZNG1F, TMEM205, KCNJ5-AS1, CTSC, PPP1R3B, CHCHD10, MID1IP1, HPD, IPO5P1, ZNF514, PITPNM1, RAB3D, FAM53A, GARNL3, ZNF320, PBX4, HSPB1,
NPEPL1, HEATR4, MT-CO2, ZNF816-ZNF321P, STARD7-AS1, RSPH9, DNASE2, ZNF117, ADM, ARID4A, PLD6, CHN2, ADAP2, MAP7D2, MTMR1, ZNF844, KANSL3, ABAT, RIOX1, SSR4, SPON2, CCT6B, STOX1, RHOU, ZNF93,
TMEM38A, CLTC, ZNF57, MT-CO1, MT-TP, ZNF652, CNNM4, QNG1, GPBP1, ZNF296, MT-ND4L, TFR2, CNNM3, ZNF567, CFD, ZNF254, RNR2, ABLIM2, NT5C3A, LOC148709, UCP2, DSN1, KLHL41, IL12RB2, ANKRD39,
ZNF681, PNCK, OSBPL2, ZNF876P, C19orf38, GCA, CHST6, LINC01816, ULBP1, PTK6, TRA2A, ZNF670, CACFD1, MMP11, MT-ND6, AK7, FGD3, ZNF273, USP43, ZFP90, NINL, HOMEZ, ZNF28, PRXL2A, FOXN3-AS1,
MGST2, PDRG1, MFSD2A, H2BC17, TYW1B, ZNF107, RSPH1, FN3K, TUBD1, ZNF468, MIR4742, DERL3, ZNF763, MT-TE, SNRNP200, VAMP5, ZNF433, KLHDC10, IFT52, ADCY10, EPB41L5, SPOCK2, ZNF600, PCF11, ATP6V1G1,
RALGPS1, DKFZP586I1420, TMEM51-AS1, CD14, ZBTB35, ZNF10, HMGN1, LLGL2, RPS6KL1, IFT27, AMN, ABLIM1, ZNF555, LMAN2L, PLIN2, ZNF566, ZNF699, ARHGEF16, ZNF91, ZNF669, CCT6A3P, SELENOP, MARCKS, SUGT1P3, PNKD,
TMEM102, OSBPL9, CAMSAP3, HTATIP2, ABHD8, BPHL, DHTKD1, ZNF680, FUT2, MT-TL1, SOX4, PIM2, MAPKAPK5, USP37, ZNF554, PDXDC1, TNNC1, PPP2R5A, GET1, GRHL1, STAG3, ANKHD1-EIF4EBP3, ANKHD1, P2RX4, MIER3,
LONRF3, SHMT1, LRRC37A3, MT-TC, ETV7, MT-TY, PEX13, ZNF578, FAAH, ZNF823, MAP3K1, CCDC92, SLC2A11, ZNF483, PIK3C2B, INSR, BEST1, ARID3C, PDZK1, ZNF20, SLC6A16, ZNF607, FHIT, SLC8A2, CBX3,
DHX40, PCP2, ZNRF2, EIF2AK3, LIPE, LOC284837, VPS54, VIL1, ERV3-1, SYT12, ZSCAN12P1, SLC29A2, OTX1, FAHD2B, ZNF391, ABHD16A, UBXN4, ZNF559, RHPN1, ATP5PD, FER1L5, MAP4K1, CEP350, ST6GALNAC2, PFKFB2,
ZNF761, MT-ND5, KLHL28, ZNF610, ZFP14, TSN, MAGIX, FLJ32255, EPB41, LOC100130157, MRPS17, PTCH1, CYSTM1, LOC648987, ZNF439, MUC20, ACKR2, ZNF702P, IL10RB-DT, ZMAT2, DGCR6, LPIN3, N4BP3, HYCC2, ZNF713,
ZNF75D, MRPS15, RNFT1, LRPPRC, PRSS27, TNFRSF10A-DT, H4C16, LPAR2, TMSB4X, KLHL31, FAM220A, SLMO2-ATP5E, RAP1GAP, PSMD5, FAM185A, ZNF510, ACP1, CCDC186, VPS29, IMPA2, GSTM4, SNORA50A, EBF4, AFTPH, TERF1,
SPAST, PCBD1, ZFP36L2, COL9A3, TSPAN13, PARD6B, BICDL1, CASP2, TAF7, BAIAP2L2, TMEM238, UNC79, CBFA2T2, PIPOX, PFKFB1, ATAD2, ATL2, DYRK1B, TMEM97, GID8, NUP210, GALM, ZNF525, DUSP6, BFSP2,
MYLK4, RNASEH2B, CADM4, PPP1R3F, NVL, BBOF1, CHDH, SRP9, SSC4D, SLC2A8, ZNF160, INAVA, CYBA, FBXO16, LOC646999, DMC1, SC5D, ATP1A3, ZNF836, ZNF718, ZNF14, ZNF77, OFD1, GCLC, ZNF675,
ACTRT3, MICB, NEK3, ZNF766, GFPT1, DDX11-AS1, WNK2, ZNF69, SPTBN4, SNORD20, USP42, KCNMB3, RASIP1, IL17RE, SECTM1, LRRC56, HMGN3, SNORA2C, ZNF12, XKR9, NDUFA6, LONP2, CCDC152, STAT4, ZNF845,
ZMYM5, SUV39H1, FRK, PTCD3, RTRAF, CHKA, C22orf15, ATAD2B, TSPAN33, BMP8B, LINC00957, CDC42SE2, ZNF846, FBXO44, RPP25, LYPD3, GRID2IP, ZNF260, EFCAB12, ACOT1, HAUS2, SH3YL1, LOC643770, OVGP1, ZSCAN21,
ACOT2, ZNF138, RAB11FIP4, PWWP2B, HSBP1L1, TRMT61B, SPRTN, ARMH1, DHRS7B, FUNDC2, AHCYL2, KRABD5, TRAPPC6A, DORIP1, RYBP, RPGRIP1, ATP6V0A1, PRELID3B, CIMAP1B, COXFA4, ZNF559-ZNF177, GNAS, ZNF558, GRIN1, ZBED3-AS1,
PIK3R3, ZSCAN16, TNFRSF10A, TMEM167B, KRTCAP2, MAP3K8, COX6C, DNAH10, MAD2L1BP, HTATSF1, REL, ZNF625-ZNF20, GSDMB, LOC100507346, BCL2L15, GSE1, NFKBIA, ACSL1, ZNF678, DLD, BAZ2B, GGCT, ZNF184, CIB2, NCAPH,
LOC100129924, MSH2, CCDC120, GDE1, SNORD103A
